# regulation of cellular localization (GO:0060341)

Organism: Danio rerio
Source: FishEnrichr library GO Biological Process 2018
Set type: genes annotated to a Gene Ontology biological process

Genes (22):
- trpm7 (transient receptor potential cation channel, subfamily M, member 7)
- cplx3b (complexin 3b)
- pard6gb (par-6 family cell polarity regulator gamma b)
- pard6ga (par-6 family cell polarity regulator gamma a)
- cplx4b (complexin 4b)
- mctp2b (multiple C2 domains, transmembrane 2b)
- mctp1a (multiple C2 domains, transmembrane 1a)
- mctp2a (multiple C2 domains, transmembrane 2a)
- mctp1b (multiple C2 domains, transmembrane 1b)
- cplx2
- cplx4a (complexin 4a)
- dync1li2 (dynein, cytoplasmic 1, light intermediate chain 2)
- si:ch211-13f8
- cplx4c (complexin 4c)
- cplx2a (complexin 2a)
- si:dkey-121a11
- LOC563082
- gosr1 (golgi SNAP receptor complex member 1)
- pard6a (par-6 family cell polarity regulator alpha)
- si:ch211-81a5
- pard6b (par-6 partitioning defective 6 homolog beta (C. elegans))
- cplx3a (complexin 3a)
